PTOV1 (Homo sapiens): relations recorded in curated interaction databases

PTOV1 interacts with ACE2 (BioGRID) [PMID 37499664]; ACRBP (BioGRID) [PMID 33961781]; AFAP1L1 (BioGRID) [PMID 33961781]; APEX1 (BioGRID) [PMID 28986522]; BECN1 (IntAct/BioGRID) [PMID 20562859]; CCNF (BioGRID) [PMID 33729478]; CCR4 (IntAct/BioGRID) [PMID 28298427]; CDCA4 (BioGRID) [PMID 33961781]; CREBBP (BioGRID) [PMID 17641689, 24684754]; CUL2 (IntAct/BioGRID) [PMID 21145461]; DMTN (IntAct/BioGRID/HPRD) [PMID 16169070]; DNAAF8 (IntAct/BioGRID) [PMID 28514442, 33961781]; DYRK1A (BioGRID) [PMID 34654719]; E2F1 (BIND) [PMID 12808131]; EGLN3 (BioGRID) [PMID 26972000]; ELOB (BioGRID) [PMID 31253590]; FEZ1 (BioGRID) [PMID 33961781]; FKBP5 (BioGRID) [PMID 35271311]; FLOT1 (BioGRID) [PMID 15713644]; FOXJ1 (BioGRID) [PMID 33961781]; FTL (BioGRID) [PMID 33961781]; HDAC1 (IntAct/BioGRID) [PMID 24684754, 27173435]; HDAC4 (BioGRID) [PMID 24684754]; HDAC6 (BioGRID) [PMID 21090589]; HEY1 (BioGRID) [PMID 24684754].
PTOV1 interacts with HNRNPH1 (BioGRID) [PMID 26760575]; HUWE1 (BioGRID) [PMID 34654719]; KLHDC2 (IntAct/BioGRID) [PMID 28514442, 33961781]; MAPK6 (IntAct/BioGRID) [PMID 26972000]; MAX (BIND) [PMID 12808131]; MED10 (BioGRID) [PMID 33961781]; MRFAP1 (BioGRID) [PMID 33961781]; MTA2 (IntAct/BioGRID) [PMID 27173435]; MYC (BIND/BioGRID) [PMID 12808131, 36424410]; NCOR1 (BioGRID) [PMID 24684754]; NEUROG3 (BioGRID) [PMID 33961781]; PBK (BioGRID) [PMID 34654719]; PDZD2 (BioGRID) [PMID 26499835]; PEX19 (IntAct/BioGRID) [PMID 26186194, 28514442, 33961781]; PIM2 (HPRD) [PMID 16169070]; PIN1 (IntAct/BioGRID/HPRD) [PMID 16169070]; PIPSL (BioGRID) [PMID 33961781]; PRKCD (BioGRID) [PMID 34654719]; PTGES3 (BioGRID) [PMID 33961781]; PTPN7 (BioGRID) [PMID 28675297]; RACK1 (BioGRID) [PMID 23455324]; RASSF9 (IntAct/BioGRID) [PMID 24366813]; RBPJ (BioGRID) [PMID 24684754]; RELA (BioGRID) [PMID 27609421]; RFX3 (IntAct/BioGRID) [PMID 27173435].
PTOV1 interacts with RIPK4 (IntAct/BioGRID) [PMID 26972000]; RPS6 (BioGRID) [PMID 23455324]; RTCB (IntAct/BioGRID) [PMID 27173435]; SFN (IntAct/BioGRID) [PMID 15778465]; SGK2 (BioGRID) [PMID 34654719]; SPTAN1 (IntAct/BioGRID/HPRD) [PMID 16169070]; TMCC2 (IntAct) [PMID 16169070]; TOM1 (BioGRID) [PMID 33961781]; TRIOBP (BioGRID) [PMID 33961781]; UBC (BioGRID) [PMID 23314748]; USP16 (BioGRID) [PMID 21090589]; XYLT2 (IntAct/BioGRID) [PMID 27173435]; YWHAB (BioGRID) [PMID 34654719]; YWHAE (BioGRID) [PMID 34654719]; YWHAG (IntAct/BioGRID) [PMID 28514442, 33961781, 34654719, 36931259]; YWHAH (IntAct/BioGRID) [PMID 26496610, 34654719, 36931259]; YWHAQ (IntAct/BioGRID) [PMID 28514442, 33961781, 34654719, 36931259]; YWHAZ (IntAct/BioGRID) [PMID 34654719, 36931259]; ZNRD2 (BioGRID) [PMID 33961781]; ZRANB1 (BioGRID) [PMID 35944360].